# SOX10 (SRY-box transcription factor 10)

Organism: Homo sapiens
Source: ChEA3 tissue library, other lower GI
Content: genes co-expressed with the factor in samples of this tissue

Co-expressed genes (300):
NGB, HRH3, HMX3, SLC18A3, PLP1, RLBP1, ACTL6B, PHOX2A, HMX2, RET, ATP1A3, CPLX2, RTN1, ELAVL3, GRIK3, PRPH, GATA1, KIF1A, SHISA7, PHOX2B, CHAT, NSG2, TAGLN3, AC255361.1, ADGRB1,
EEF1A2, SCGN, RP4-641G12.4, RIMS3, RP3-422G23.4, LL0XNC01-16G2.1, LRTM2, STMN2, GAP43, PLXNA2, CELF3, PRIMA1, P2RX1, DPYSL3, NGFR, PLEKHA6, STMN4, CHD5, MTMR11, SYNPO, IGSF9B, ATOH1, MYT1, SLC22A23, XPNPEP2,
TUBB2B, ADAMTS14, FMO1, PIK3C2B, CNNM4, KCNQ2, CDH5, CHRNA3, CMIP, KLF4, SLCO2B1, NKX2-3, LCN10, NCAM1, ACKR3, ARHGEF10L, PIRT, ALDH18A1, SLC45A3, SEMA6A, CDX2, TLX2, CPNE9, IQCJ-SCHIP1, AKAP1,
MPZ, SLC27A2, MAMDC4, FAM163A, IL22RA1, HEPACAM2, ELAVL4, RP11-738O11.13, MCF2L, TDRD10, CLDN2, MAS1L, ERBB3, PLXNB3, REG4, ACSS1, ABR, SLC39A5, RP11-761N21.2, TSPAN18, NDRG1, NYAP1, FGFR3, LDHAP4, GATA6,
TSPAN2, PRODH, KIF5C, EHBP1L1, ATP9A, FGFR4, AQP1, PTK2B, SPRY2, NECAB2, DCLK1, GFRA3, RP11-641D5.1, SPOCK3, TMIE, IGSF3, ITM2C, SORBS1, GOLIM4, LRRC55, CDHR5, NOL4L, CASQ2, TMEM179, SLC35D3,
RPL31P28, KBTBD11, TSPAN3, AQP12B, MYOM1, VIP, CPA3, LRATD1, MUC2, IRF2BP2, LGALS2, GUCA2A, FNDC9, MAF, GALNT12, TMEM164, LYVE1, SLC8A2, HNF4A, CACNA1E, GPA33, DUSP26, KLF5, IL2RG, C7,
CSF1R, SORCS3, MUC17, PLN, HOXD1, HNRNPA1P47, SEMA4G, MICAL3, KCNJ9, KCNQ4, PECAM1, USH1C, RP3-407E4.3, MEP1A, ST14, MAPRE2, RBBP4P5, CNGA3, ATP1B3, NRP2, HS3ST5, PGM5, HDC, CACNA1B, HOXC8,
NHSL1, SLC8A3, EBF3, RARRES1, PADI2, HEPH, MAB21L1, LRP5, DNASE1, HTR3A, C2orf72, ZFP36L2, PTPRF, SFXN3, RIMS4, NEDD4L, NOS1, MCAM, ANPEP, CGN, PLAGL2, ADCYAP1, SUN1, EEF1A1P5, KDM5D,
SNRPEP2, ANK2, SLC17A4, SNAP25, PLAGL1, CRACD, SLC5A7, RALGDS, URAD, CPE, SPTBN1, EGR1, APOBR, MTSS1, ITGA7, MARCHF8, TJP2, AMN, FZD7, EPCAM, PITX2, RGMB, KLF2, MYO18A, RP11-671M22.4,
GSTA1, ARPP21, CAMK2N1, SEMA6D, CUBN, VIL1, DPEP1, ST6GAL1, IRF8, CTSG, DCX, CACNG5, TMEM178B, NEURL1B, ENC1, LIMA1, PPIAP22, NPTN, POSTN, ARID3A, MAPK13, ECRG4, B4GALT5, TMEM45B, SMYD1,
DUSP16, TSC22D1, COL20A1, AGTR1, PKD1P1, BAHCC1, PIEZO2, TUBA1A, NFATC2, PPP1R12B, SERPINA1, ISX, CERK, BRPF3, FOS, MYO1D, MTMR4, NFKBIZ, AC234582.2, GPR17, PRR5L, AC090498.1, MYORG, SLIT1, FHL1,
BHLHE40, PCP4L1, ALPK3, ARHGAP27, DPT, ALK, SEMA3B, INAVA, PLCB2, LGALS4, TMEM235, AOC3, HNRNPUL2-BSCL2, ARHGEF11, MYO7B, CPXM2, RP1-241P17.4, TDP2, NOL4, HOXC6, NBR1, TFF3, NCR2, ATP6V1B2, FRZB
